microRNA set: glucosamine metabolic process (GO:0006041)
Species: Homo sapiens
Database: miEAA, GO Annotations indirect mature

microRNAs (55):
- hsa-let-7b-5p
- hsa-miR-1245a
- hsa-miR-125a-5p
- hsa-miR-126-5p
- hsa-miR-1282
- hsa-miR-192-5p
- hsa-miR-193a-3p
- hsa-miR-193b-3p
- hsa-miR-20a-3p
- hsa-miR-215-5p
- hsa-miR-216b-5p
- hsa-miR-30a-5p
- hsa-miR-30b-5p
- hsa-miR-30c-5p
- hsa-miR-30d-5p
- hsa-miR-30e-5p
- hsa-miR-3145-3p
- hsa-miR-3190-5p
- hsa-miR-331-5p
- hsa-miR-33a-5p
- hsa-miR-33b-5p
- hsa-miR-340-5p
- hsa-miR-3689a-5p
- hsa-miR-3689b-5p
- hsa-miR-3689e
- hsa-miR-3689f
- hsa-miR-4252
- hsa-miR-4275
- hsa-miR-4496
- hsa-miR-455-3p
- hsa-miR-4701-5p
- hsa-miR-4714-3p
- hsa-miR-4793-3p
- hsa-miR-483-3p
- hsa-miR-500a-3p
- hsa-miR-507
- hsa-miR-548ac
- hsa-miR-548at-3p
- hsa-miR-548ay-3p
- hsa-miR-548bb-3p
- hsa-miR-548d-3p
- hsa-miR-548h-3p
- hsa-miR-548z
- hsa-miR-557
- hsa-miR-588
- hsa-miR-6072
- hsa-miR-6509-5p
- hsa-miR-676-5p
- hsa-miR-6891-3p
- hsa-miR-767-5p
- hsa-miR-7703
- hsa-miR-7844-5p
- hsa-miR-8062
- hsa-miR-8079
- hsa-miR-944
